Signature: Stomach_Lee04_33genes
Species: Homo sapiens
Database: GeneSigDB
Description: Table 3a. Functional Classification of Genes with Commonly Altered Expression in Response to Both TSA and AdoHcy A. TSA/AdoHcy up regulation; a) Expression level indicates the natural logarithm of the Cy5/Cy3 ratio of the expression value.
Tissue: Stomach
Study organism: Human
Platform: Custom cDNA Array
Source paper: PMID 15467184, Table3a1

Genes (30):
- NR2C1 (nuclear receptor subfamily 2 group C member 1)
- GTSE1 (G2 and S-phase expressed 1)
- LTBR (lymphotoxin beta receptor)
- PPRC1 (PPARG related coactivator 1)
- ID3 (inhibitor of DNA binding 3)
- CNKSR1 (connector enhancer of kinase suppressor of Ras 1)
- POMGNT1 (protein O-linked mannose N-acetylglucosaminyltransferase 1 (beta 1,2-))
- LIPG (lipase G, endothelial type)
- NDUFV1 (NADH:ubiquinone oxidoreductase core subunit V1)
- PRSS3 (serine protease 3)
- TMEM106C (transmembrane protein 106C)
- ZNF212 (zinc finger protein 212)
- TFB2M (transcription factor B2, mitochondrial)
- COQ4 (coenzyme Q4)
- SPTAN1 (spectrin alpha, non-erythrocytic 1)
- SLC66A1 (solute carrier family 66 member 1)
- GRN (granulin precursor)
- PRSS21 (serine protease 21)
- PMVK (phosphomevalonate kinase)
- DCTN1 (dynactin subunit 1)
- SLC44A4 (solute carrier family 44 member 4)
- CLK2 (CDC like kinase 2)
- SPAG16 (sperm associated antigen 16)
- CNP (2',3'-cyclic nucleotide 3' phosphodiesterase)
- ELF3 (E74 like ETS transcription factor 3)
- SUOX (sulfite oxidase)
- TFPT (TCF3 fusion partner)
- GPAT3 (glycerol-3-phosphate acyltransferase 3)
- TRERF1 (transcriptional regulating factor 1)
- RNF167 (ring finger protein 167)
